Curated Gene Ontology annotations of one organism
Evidence codes: EXP inferred from experiment

4-hydroxy-4-methyl-2-oxoglutarate aldolase activity (molecular function, GO:0047443)
- tasA (4-hydroxy-4-methyl-2-oxoglutarate aldolase tasA): enables, EXP PMID:25885659

Organism: Hapsidospora irregularis
